# Wolfram syndrome 2

Organism: Rattus norvegicus
Source: Alliance of Genome Resources disease annotations
Evidence codes: IEA electronic annotation

An autosomal recessive neurodegenerative disorder characterized by diabetes mellitus, high frequency sensorineural hearing loss, optic atrophy or neuropathy, and defective platelet aggregation resulting in peptic ulcer bleeding. It has material basis in autosomal recessive inheritance of homozygous or compound heterozygous mutation in the CISD2 gene on chromosome 4q24.

Associated genes (1):
- Cisd2 (CDGSH iron sulfur domain 2): implicated via orthology, IEA based on CISD2 (Hsa)

Identifier: DOID:0110630
Synonyms: CISD2-RELATED CONDITION; WFS2
Parent terms: is a autosomal recessive disease; is a sensorineural hearing loss; is a Wolfram syndrome; is a mitochondrial metabolism disease; is a Premature Aging
